TRASTUZUMAB
Homo sapiens, Harmonizome dataset DGIdb Drug Targets 2026

Link: https://dgidb.org/results?searchType=drug&searchTerms=TRASTUZUMAB
Set type: drug
Association: protein-drug associations by data aggregation and curation
Measurement: association by data aggregation

Genes (28):
- RNF8 (ring finger protein 8)
- PPCDC (phosphopantothenoylcysteine decarboxylase)
- FCGR2A (Fc gamma receptor IIa)
- ERBB2 (erb-b2 receptor tyrosine kinase 2)
- CBR3 (carbonyl reductase 3)
- HSPB2 (heat shock protein family B (small) member 2)
- RAD51C (RAD51 paralog C)
- ARID1A (AT-rich interaction domain 1A)
- ERBB3 (erb-b2 receptor tyrosine kinase 3)
- HLA-DQA1 (major histocompatibility complex, class II, DQ alpha 1)
- FCGR3A (Fc gamma receptor IIIa)
- HLA-DQB1 (major histocompatibility complex, class II, DQ beta 1)
- EPCAM (epithelial cell adhesion molecule)
- BIRC5 (baculoviral IAP repeat containing 5)
- IFNG (interferon gamma)
- AKT2 (AKT serine/threonine kinase 2)
- HGF (hepatocyte growth factor)
- ANXA1 (annexin A1)
- PTEN (phosphatase and tensin homolog)
- PIK3CA (phosphatidylinositol-4,5-bisphosphate 3-kinase catalytic subunit alpha)
- PGR (progesterone receptor)
- MET (MET proto-oncogene, receptor tyrosine kinase)
- ESR2 (estrogen receptor 2)
- PIK3CG (phosphatidylinositol-4,5-bisphosphate 3-kinase catalytic subunit gamma)
- ABCB1 (ATP binding cassette subfamily B member 1)
- KRAS (KRas proto-oncogene, GTPase)
- ESR1 (estrogen receptor 1)
- EGFR (epidermal growth factor receptor)
